Gene list: frame
Species: Homo sapiens
Database: Harmonizome dataset GeneRIF Biological Term Annotations
Set type: biological term
Association: gene-biological term associations from literature-supported statements describing functions of genes
Measurement: association by literature curation

Genes (141):
- F8 (coagulation factor VIII)
- SERPINA7 (serpin family A member 7)
- IL33 (interleukin 33)
- TRB (T cell receptor beta locus)
- BCAR4 (breast cancer anti-estrogen resistance 4)
- ERBB4 (erb-b2 receptor tyrosine kinase 4)
- LIMS3 (LIM zinc finger domain containing 3)
- FTO (FTO alpha-ketoglutarate dependent dioxygenase)
- TP53 (tumor protein p53)
- BRCA1 (BRCA1 DNA repair associated)
- ETV4 (ETS variant transcription factor 4)
- HLA-A (major histocompatibility complex, class I, A)
- FBN1 (fibrillin 1)
- VDR (vitamin D receptor)
- CD40LG (CD40 ligand)
- TK2 (thymidine kinase 2)
- TECTA (tectorin alpha)
- KIF5A (kinesin family member 5A)
- SMAD2 (SMAD family member 2)
- KLK15 (kallikrein related peptidase 15)
- MEFV (MEFV innate immunity regulator, pyrin)
- GFAP (glial fibrillary acidic protein)
- BCCIP (BRCA2 and CDKN1A interacting protein)
- GNAS (GNAS complex locus)
- ESRRB (estrogen related receptor beta)
- TRPC6 (transient receptor potential cation channel subfamily C member 6)
- FAM174C (family with sequence similarity 174 member C)
- NCOR1 (nuclear receptor corepressor 1)
- F3 (coagulation factor III, tissue factor)
- TSC2 (TSC complex subunit 2)
- PIN4 (peptidylprolyl cis/trans isomerase, NIMA-interacting 4)
- TH (tyrosine hydroxylase)
- SLC22A2 (solute carrier family 22 member 2)
- KRIT1 (KRIT1 ankyrin repeat containing)
- HTT (huntingtin)
- KIT (KIT proto-oncogene, receptor tyrosine kinase)
- F13A1 (coagulation factor XIII A chain)
- MICB (MHC class I polypeptide-related sequence B)
- ERG28 (ergosterol biosynthesis 28 homolog)
- APMAP (adipocyte plasma membrane associated protein)
- RPGR (retinitis pigmentosa GTPase regulator)
- MIR122 (microRNA 122)
- RB1 (RB transcriptional corepressor 1)
- HPS6 (HPS6 biogenesis of lysosomal organelles complex 2 subunit 3)
- DUX4 (double homeobox 4)
- BRCA2 (BRCA2 DNA repair associated)
- ABCC8 (ATP binding cassette subfamily C member 8)
- MVP (major vault protein)
- MITF (melanocyte inducing transcription factor)
- CPT2 (carnitine palmitoyltransferase 2)
- ARX (aristaless related homeobox)
- CYCS (cytochrome c, somatic)
- MEIS1 (Meis homeobox 1)
- TRG (T cell receptor gamma locus)
- G6PC2 (glucose-6-phosphatase catalytic subunit 2)
- IL6 (interleukin 6)
- TG (thyroglobulin)
- GCK (glucokinase)
- KLK3 (kallikrein related peptidase 3)
- SLC7A5 (solute carrier family 7 member 5)
- LRTOMT (leucine rich transmembrane and O-methyltransferase domain containing)
- NEFL (neurofilament light chain)
- CYP17A1 (cytochrome P450 family 17 subfamily A member 1)
- SYK (spleen associated tyrosine kinase)
- IQCB1 (IQ motif containing B1)
- CD46 (CD46 molecule)
- TMX2 (thioredoxin related transmembrane protein 2)
- GP1BA (glycoprotein Ib platelet subunit alpha)
- ABO (ABO, alpha 1-3-N-acetylgalactosaminyltransferase and alpha 1-3-galactosyltransferase)
- CHEK2 (checkpoint kinase 2)
- SLC6A4 (solute carrier family 6 member 4)
- LDLR (low density lipoprotein receptor)
- MYBPC3 (myosin binding protein C3)
- PAX6 (paired box 6)
- RIGI (RNA sensor RIG-I)
- MDM4 (MDM4 regulator of p53)
- HNF1A (HNF1 homeobox A)
- NSD1 (nuclear receptor binding SET domain protein 1)
- LAMB3 (laminin subunit beta 3)
- CYS1 (cystin 1)
- PDGFB (platelet derived growth factor subunit B)
- DCN (decorin)
- EYA1 (EYA transcriptional coactivator and phosphatase 1)
- TRPS1 (transcriptional repressor GATA binding 1)
- MT-ATP6 (mitochondrially encoded ATP synthase 6)
- DDX5 (DEAD-box helicase 5)
- DIO2 (iodothyronine deiodinase 2)
- CP (ceruloplasmin)
- GNE (glucosamine (UDP-N-acetyl)-2-epimerase/N-acetylmannosamine kinase)
- UGT1A1 (UDP glucuronosyltransferase family 1 member A1)
- PTPN11 (protein tyrosine phosphatase non-receptor type 11)
- F5 (coagulation factor V)
- MIR34A (microRNA 34a)
- XDH (xanthine dehydrogenase)
- KMT2A (lysine methyltransferase 2A)
- SYT10 (synaptotagmin 10)
- ADARB1 (adenosine deaminase RNA specific B1)
- LMNA (lamin A/C)
- NFU1 (NFU1 iron-sulfur cluster scaffold)
- LIPH (lipase H)
- BCL2L11 (BCL2 like 11)
- GHRHR (growth hormone releasing hormone receptor)
- RCBTB1 (RCC1 and BTB domain containing protein 1)
- COQ2 (coenzyme Q2, polyprenyltransferase)
- COL1A1 (collagen type I alpha 1 chain)
- FASA
- C9orf72 (C9orf72-SMCR8 complex subunit)
- NPM1 (nucleophosmin 1)
- HBA1 (hemoglobin subunit alpha 1)
- SEC14L3 (SEC14 like lipid binding 3)
- MYDGF (myeloid derived growth factor)
- CHSY3 (chondroitin sulfate synthase 3)
- CSNK2B (casein kinase 2 beta)
- SOST (sclerostin)
- ITGB6 (integrin subunit beta 6)
- NR3C2 (nuclear receptor subfamily 3 group C member 2)
- WAS (WASP actin nucleation promoting factor)
- OCRL (OCRL inositol polyphosphate-5-phosphatase)
- GAMT (guanidinoacetate N-methyltransferase)
- HNF4A (hepatocyte nuclear factor 4 alpha)
- CRP (C-reactive protein)
- BCKDK (branched chain keto acid dehydrogenase kinase)
- SMN1 (survival of motor neuron 1, telomeric)
- PATL1 (PAT1 homolog 1, processing body mRNA decay factor)
- SLC35C1 (solute carrier family 35 member C1)
- LAMP2 (lysosome associated membrane protein 2)
- KLK4 (kallikrein related peptidase 4)
- CASR (calcium sensing receptor)
- OLFML3 (olfactomedin like 3)
- ERBB2 (erb-b2 receptor tyrosine kinase 2)
- IFRD1 (interferon related developmental regulator 1)
- MECP2 (methyl-CpG binding protein 2)
- LAMTOR5 (late endosomal/lysosomal adaptor, MAPK and MTOR activator 5)
- MT-CO3 (mitochondrially encoded cytochrome c oxidase III)
- FOXL2 (forkhead box L2)
- NEWENTRY
- AGL (amylo-alpha-1,6-glucosidase and 4-alpha-glucanotransferase)
- DMD (dystrophin)
- GBE1 (1,4-alpha-glucan branching enzyme 1)
- KLK2 (kallikrein related peptidase 2)
- IFNB1 (interferon beta 1)
